Disease: autosomal recessive nonsyndromic deafness 18A
Species: Xenopus tropicalis
Database: Alliance of Genome Resources disease annotations
Description: An autosomal recessive nonsyndromic deafness that is characterized by prelingual onset with severe to profound, stable hearing loss and has material basis in mutation in the USH1C gene on chromosome 11p15.
Identifier: DOID:0110473
Synonyms: autosomal recessive deafness 18A; AUTOSOMAL RECESSIVE NONSYNDROMIC HEARING LOSS 18A; DFNB18A
Parent terms: is a autosomal recessive nonsyndromic deafness; is a Autosomal Recessive Nonsyndromic Deafness 18
Evidence codes: IEA electronic annotation

Associated genes (1):
- ush1c (USH1 protein network component harmonin): implicated via orthology, IEA based on USH1C (Hsa), Ush1c (Mmu)
